# migraine, familial hemiplegic, 1

Organism: Homo sapiens
Source: GenCC gene-disease validity submissions

Genes (1):
- CACNA1A (calcium voltage-gated channel subunit alpha1 A): strong (autosomal dominant, Ambry Genetics); strong (autosomal dominant, Genomics England PanelApp); strong (autosomal dominant, Labcorp Genetics (formerly Invitae)) PMID:8898206 PMID:10371528

Identifier: MONDO:0020756
